Set: salivary gland carcinoma
Species: Homo sapiens
Database: Harmonizome dataset DISEASES Text-mining Gene-Disease Association Evidence Scores
Description: A salivary gland cancer that has_material_basis_in epithelial cells. (Human Disease Ontology, DOID_0050904)
Set type: disease
Association: gene-disease associations from automated text-mining of biomedical literature
Measurement: association by text-mining

Genes (438):
MAML2, CRTC1, NFIB, ACCS, PLAG1, MYB, TP53, SGTA, ERBB2, KRT7, ISL1, NR4A1, KRT5, GLIPR1L1, KRT14, PCNA, SUMF2, MEA1, CYLD, LIMA1, RAB3IP, CDH1, EGFR, CRTC3, AMY1A,
AMY1C, AMY1B, CPSF4, CCND1, ALKBH3, KRT20, SLC25A3, DNMT1, PYM1, ALKBH2, CDKN2A, BPIFA1, ATR, MIB1, LALBA, CAPN1, FN1, MUC1, LYZ, NKX2-1, CD44, LDLRAD4, AGR3, ID1, NFXL1,
ZNF473, FBXW9, TDRD12, CRIP1, TG, APEH, PDLIM5, HMGA2, ITGA2, PIP, LIMK1, DENND2B, MOCS2, SLC25A31, RNH1, ENO2, SSH1, IVD, CDH12, PA2G4, KLHL21, PMFBP1, MRM2, CSRP1, PXN,
NKX2-4, JTB, SDCBP, LBX2, SPARC, ST20, KLK14, SLIT3, NUDT3, NUTM1, NR3C2, AIG1, SAT1, BCL2, FAR1, PGR, FUT2, FLOT2, SLC35D3, RESP18, PDZD11, PARVG, MUC6, MMP9, KRT8,
CTSH, NOTCH1, KIT, TDG, LMCD1, ZNF444, PHKG1, TXNL4A, PNLIPRP1, XYLT1, RUNX3, MECR, KCNIP4, STOM, LIMK2, ANKK1, F2, EPHX3, RNPS1, ROPN1, BZW1, TGFB1I1, SYMPK, SNX2, XRN2,
CD2BP2, ETV6, MUC4, ALKBH1, RLIM, INSRR, CHRNA4, CREB3, CST11, C8A, SOX4, DES, RNF34, GMNN, NTRK3, TRIM2, CCN1, DYNLT3, FNDC1, EVX1, CD6, CSRP2, POU3F3, WASF2, ESR1,
TWIST2, GLDC, DEFB105B, SAMD4B, DIABLO, BECN1, CLIC6, KLK10, ENDOU, MAPK6, LATS1, MMP2, SERPINB3, LHX3, SOBP, SYP, POLI, MUC19, CPSF1, NADK, FLOT1, MBD4, MUC5B, CD34, NME3,
ALX3, MUC12, NUMA1, SET, PLAGL1, SELENOI, RASAL1, GPM6B, APOBEC3A, GBX2, PDPN, SELENOK, KITLG, NME1-NME2, GFAP, ERBB3, MKI67, ADA2, LPXN, AACS, PDLIM3, EN1, UAP1, PDLIM2, COCH,
MT1H, C19orf48P, POU5F1B, DEAF1, GSTM5, IRX6, KRT15, DMTN, EFNA1, CNTN6, PTN, LVRN, SELENOO, COPB1, SNHG12, CSNK1E, FAM120A, LGALS3, STOML2, BSG, PRKCI, NME2, CALCA, EWSR1, CTSC,
ADAM9, BEX1, BEX2, USP22, NOTCH2, SCNN1A, ME1, PRICKLE1, NOTCH2NLA, SELENOM, IARS1, MDM2, TUBE1, DOCK4, PMF1, ROCK2, TBX4, DEFB104B, DAPK1, SCIN, TP53AIP1, MMP24, DOCK1, EREG, NR4A2,
PTEN, PDGFRA, BRD4, BIRC5, LHX2, KLK15, CREB3L4, NECTIN1, ZNF224, IRX3, POMGNT1, SOX2, RASSF1, DNPH1, THBS1, FOXL1, POU5F1, MYH11, HGS, MAPRE2, PIK3CA, SH3BP5, CRTC2, PCGF2, MCAM,
TFAP2C, KDR, MUC13, DNMT3A, PREP, PLIN1, UCK1, SH3TC2, NID1, GPC5, CCR1, AKT1, REG4, TNC, PAX8, BMI1, COPA, ASIC2, NR2F1, CTSL, CTTN, MMP15, ACACB, S1PR5, SOD3,
PROM1, DDX47, NTHL1, COL9A3, SPEN, ARID5B, PITX1, PKN1, SP1, LIM2, DKK2, ROS1, XAGE1B, IGFBP5, PORCN, UCK2, MMP28, CXCL12, NGF, PIR, PAK4, SDC2, RBM15, FHIT, TMPRSS4,
BDP1, RUNX1T1, POLB, TRAF2, LTF, FRMD6, IL17C, ARHGEF7, DNMT3B, RAD17, DNMT3L, PAK1, AQP1, C1QBP, GALR1, SYN3, TBP, SOCS5, KARS1, LMX1A, SAMD11, ILK, EPHA2, SOX10, GUK1,
CASP3, AREG, CTNNBIP1, CTNNB1, HES4, DAD1, SLURP1, TJP1, ALX4, TRIM47, NRP2, LGALS13, PARVA, POU1F1, MMP14, CPEB1, CTAG2, HRAS, B3GAT1, SEMA3F, FZD7, NOTCH4, EN2, PRPH2, ITGB8,
ENO3, SRY, HBA2, ABCC1, MUC7, NR2F2, ALDH3A1, RAP1A, RHOA, DCXR, EIF2AK3, NES, FSCN1, FGFR1, MUC2, SLC7A5, SMUG1, BCAN, ABCG2, MTOR, MIRLET7B, ITGB6, THEM5, LPIN1, CHGA,
TERT, RBBP4, NME4, SUFU, ITGB7, TNNT1, KLKB1, STX2, FHL1, XIAP, PRF1, TPH1, SNAI2, STX1A, HSH2D, KRT13, CYS1, SKP2, HSD11B2, APOBEC3G, FOXE1, FAT1, DAB2, PRDM2, AZGP1,
IQGAP1, MAGEA4, FHL2, MC2R, DCD, MAML1, LOXL2, EDNRA, ROBO1, TFEB, HBA1, SIX5, KRT4
